Galago moholi: curated Gene Ontology annotations
Source: UniProt-GOA
Evidence codes: ISS sequence or structural similarity

mitochondrial inner membrane (cellular component, GO:0005743)
- MT-CYB (Cytochrome b): located in, ISS
